Organism: Mus musculus
Source: miEAA, miRBase Seed family mature

microRNAs (1):
mmu-miR-3076-5p

microRNA set: ACAGGGG
